Organism: Homo sapiens
Source: miEAA, miRTarBase mature

microRNAs (3):
hsa-miR-124-3p hsa-miR-24-3p hsa-miR-16-5p

microRNA set: MALSU1
